cellular response to fibroblast growth factor stimulus
Homo sapiens, Gene Ontology annotations

Any process that results in a change in state or activity of a cell (in terms of movement, secretion, enzyme production, gene expression, etc.) as a result of an fibroblast growth factor stimulus.

Identifier: GO:0044344
Synonyms: cellular response to FGF stimulus
Parent terms: is a cellular response to growth factor stimulus; is a response to fibroblast growth factor
Child terms with annotated genes: fibroblast growth factor receptor signaling pathway (43); cell chemotaxis to fibroblast growth factor (1)
Aspect: biological process
Evidence codes: IBA biological aspect of ancestor; IDA direct assay; IEA electronic annotation; IEP expression pattern; IMP mutant phenotype; ISS sequence or structural similarity

Genes annotated directly (20):
- EGR3 (early growth response 3): involved in, IMP (occurs in endothelial cell of umbilical vein) PMID:18059339
- NDNF (neuron derived neurotrophic factor): involved in, IMP PMID:31883645
- CRIPTO (cripto, EGF-CFC family member): involved in, IDA PMID:17720976
- MIR339 (microRNA 339): involved in, ISS (occurs in smooth muscle cell of the pulmonary artery)
- HYAL2 (hyaluronidase 2): involved in, IDA PMID:19577615
- CCL5 (C-C motif chemokine ligand 5): involved in, IEP (occurs in glomerular mesangial cell) PMID:9407497
- CCL2 (C-C motif chemokine ligand 2): involved in, IEP (occurs in glomerular mesangial cell) PMID:9407497
- ITGB1BP1 (integrin subunit beta 1 binding protein 1): involved in, IDA PMID:20616313
- ZFP36L1 (ZFP36 like 1 zinc finger CCCH-type): involved in, ISS; IEA
- CXCL8 (C-X-C motif chemokine ligand 8): involved in, IEP (occurs in glomerular mesangial cell) PMID:9407497
- ZFP36 (ZFP36 zinc finger CCCH-type): involved in, IDA PMID:20166898; IEA
- HYAL1 (hyaluronidase 1): involved in, IDA PMID:19577615
- TBX1 (T-box transcription factor 1): involved in, ISS
- MIR149 (microRNA 149): involved in, IMP (has input FGF2) PMID:24463821
- DLL4 (delta like canonical Notch ligand 4): involved in, IDA PMID:20616313
- DSTYK (dual serine/threonine and tyrosine protein kinase): involved in, IDA PMID:23862974; IBA
- FGFR1 (fibroblast growth factor receptor 1): involved in, IDA (occurs in vein endothelial cell) PMID:21885851
- CD44 (CD44 molecule (IN blood group)): involved in, IDA PMID:19577615
- NR4A1 (nuclear receptor subfamily 4 group A member 1): involved in, IMP (occurs in endothelial cell of umbilical vein) PMID:18059339
- ZFP36L2 (ZFP36 like 2 zinc finger CCCH-type): involved in, IDA PMID:20166898; IEA

Genes annotated directly: involved in, IEA (11):
- COL1A1 (collagen type I alpha 1 chain)
- CPS1 (carbamoyl-phosphate synthase 1)
- FGFR2 (fibroblast growth factor receptor 2)
- GCLC (glutamate-cysteine ligase catalytic subunit)
- GCLM (glutamate-cysteine ligase modifier subunit)
- IQGAP1 (IQ motif containing GTPase activating protein 1)
- KDM5B (lysine demethylase 5B)
- LHX1 (LIM homeobox 1)
- POSTN (periostin)
- PTPN1 (protein tyrosine phosphatase non-receptor type 1)
- SNCA (synuclein alpha)

Complexes and other annotated entities (1):
- microRNA mir-223: involved in, IDA PMID:24044949

Further genes annotated to more specific terms (41):
- FGF5 (fibroblast growth factor 5)
- SHOC2 (SHOC2 leucine rich repeat scaffold protein)
- TRIM71 (tripartite motif containing 71)
- FIBP (FGF1 intracellular binding protein)
- RAB14 (RAB14, member RAS oncogene family)
- FGFRL1 (fibroblast growth factor receptor like 1)
- FGF4 (fibroblast growth factor 4)
- FGF20 (fibroblast growth factor 20)
- FGF8 (fibroblast growth factor 8)
- FGF21 (fibroblast growth factor 21)
- CEP57 (centrosomal protein 57)
- KIF16B (kinesin family member 16B)
- FGF2 (fibroblast growth factor 2)
- FGFR4 (fibroblast growth factor receptor 4)
- NOG (noggin)
- FLRT1 (fibronectin leucine rich transmembrane protein 1)
- FLRT3 (fibronectin leucine rich transmembrane protein 3)
- FGFR3 (fibroblast growth factor receptor 3)
- FGF3 (fibroblast growth factor 3)
- FGF1 (fibroblast growth factor 1)
- CHRD (chordin)
- FGF16 (fibroblast growth factor 16)
- FRS2 (fibroblast growth factor receptor substrate 2)
- FGF22 (fibroblast growth factor 22)
- KL (klotho)
- GALNT3 (polypeptide N-acetylgalactosaminyltransferase 3)
- PTPN11 (protein tyrosine phosphatase non-receptor type 11)
- FGF19 (fibroblast growth factor 19)
- FGF17 (fibroblast growth factor 17)
- FGF6 (fibroblast growth factor 6)
- FLRT2 (fibronectin leucine rich transmembrane protein 2)
- FGF18 (fibroblast growth factor 18)
- TBX2 (T-box transcription factor 2)
- FGF10 (fibroblast growth factor 10)
- SHCBP1 (SHC binding and spindle associated 1)
- FGF7 (fibroblast growth factor 7)
- FRS3 (fibroblast growth factor receptor substrate 3)
- FGF23 (fibroblast growth factor 23)
- CXCL13 (C-X-C motif chemokine ligand 13)
- FGF9 (fibroblast growth factor 9)
- CHURC1 (churchill domain containing 1)
